Organism: Homo sapiens
Source: ChEA3 tissue library, colon
Content: genes co-expressed with the factor in samples of this tissue

Co-expressed genes (300):
WDR5, RAN, SSRP1, CCT7, SLBP, TRAP1, CAD, IPO5, NCAPD2, MCM2, TPX2, CDCA5, RRP1B, QSOX2, ARHGAP11A, CCT6A, PRC1, ENTR1, SET, UBFD1, MCM6, LMNB2, SEPHS1, EFTUD2, MCM7,
FOXM1, MCM3, NCAPD3, CSE1L, NCAPG2, DHX33, SERBP1, RPA1, RRM1, EIF4G1, KHDRBS1, XPO5, TSN, MAD2L1, NUP188, PPM1G, CDCA4, GEMIN4, SHCBP1, UHRF1, RACGAP1, GTSE1, KPNA2, CDK1, PAICS,
USP5, PA2G4, MCM4, DHX9, CKAP2, SUPT16H, SAPCD2, ABCE1, BIRC5, KIF4A, NAT10, KIF2C, HSPD1, TOPBP1, CDC25A, BAZ1B, IPO7, TEAD4, ZNF367, RCC2, HMGB1, BUB1, CDCA8, CEP55, CCT4,
RAD23B, PGAM1, CCT2, ELAVL1, CDK4, CUL4A, GTF3C4, SNRPB, ABCF2, LMNB1, NOP2, SRSF1, GMPS, CKAP2L, CCT8, KIF11, PARP1, PIGW, NCAPG, CBFB, ZMYND19, CDC7, YTHDF1, CKAP5, DDX21,
UTP18, CCNF, DNMT1, KPNB1, CENPA, MSH2, PTBP1, PBK, NUP160, CCT5, XRCC5, DDIAS, KIFC1, HSPA8, CDK2, NUCLEOLIN, SHMT2, CBX2, MZT1, PGAM5, HNRNPF, XPO1, CCNB1, UNG, PPP5C,
DBIL5P, STIP1, TCP1, IPO4, TUBA1B, POMGNT2, TSSK5P, POLE3, DHX37, AHCY, STARD7, POLR3H, CCNA2, NUDT5, TRIM28, NEMP1, CHAF1A, GINS1, H2AZ1, KMT5A, RFWD3, WDCP, TACC3, MRGBP, EPOP,
ORC1, CDC6, NPM1, RAD54L, LDHB, CENPO, PLK4, ZNF146, NAA50, FARSA, TMPO, NUSAP1, DNAAF5, SNRNP200, KARS1, MRTO4, CCT3, PSMD11, NUDT15, PPAT, MIEF1, RUMY4, HMGB2, SKA3, ELAC2,
NONO, ETF1, PRPF4, MCIDAS, CAPRIN1, KIF23, FEN1, CKS2, CSNK2A2, PHKA1, EIF4H, SLC7A1, AURKA, NAP1L4, SMC4, EIF3D, DEPDC1B, CBX3, KDM1A, MCMBP, KHSRP, SMIM45, ANP32A, CSTF2, PRMT5,
DLGAP5, ERH, DTL, NAA15, EIF3C, TYMS, PAX9, TCF19, DCLRE1A, FOXK2, RANGAP1, YWHAQ, GEMIN5, SMARCC1, NOC2L, LARP1, USP1, NOP14, PUS7, SIGMAR1, XRN2, NCAPH, E2F1, MRM3, ERCC6L,
XPO7, DDX1, SRSF9, USP22, PFAS, ASIC1, GANAB, YWHAG, CDC20, SMC1A, PRPF8, NME1, BUB1B, SF3B3, TMEM201, VBP1, FUBP3, CENPF, TCOF1, MTHFD1L, NSD2, SLC4A2, SMC3, ILF2, BOD1,
TNPO3, TUBB, EIF2S1, WDR77, POLD1, UTP14A, EIF3I, PTPN11, ATAD3A, MIS18A, HNRNPA1, ILF3, DNAJA3, PLK1, PSMD3, C4orf46, DPY19L1, FANCI, SPAG5, MRM2, AEN, EXO1, SENP3, PSMD5, ATIC,
HNRNPK, WNT10B, CNOT6, POC1A, RAD21, FTSJ1, PTDSS1, CDC45, ESPL1, RPS2, PPP2CA, MTPN, AC012358.4, UBQLN1, MCTS2, PHF19, TCF3, PRMT1, GPI, EMC8, RFC3, TYW3, SYNCRIP, PARP2, SPINDOC

Transcription factor: TFDP1 (transcription factor Dp-1)
